Organism: Homo sapiens
Source: Probes & Drugs

Targets (15):
- TUBA1A (tubulin alpha 1a): biochemical pActivity 4.8
- TUBA1B (tubulin alpha 1b): biochemical pActivity 4.8
- TUBA1C (tubulin alpha 1c): biochemical pActivity 4.8
- TUBA3C (tubulin alpha 3c): biochemical pActivity 4.8
- TUBA3E (tubulin alpha 3e): biochemical pActivity 4.8
- TUBA4A (tubulin alpha 4a): biochemical pActivity 4.8
- TUBB (tubulin beta class I): biochemical pActivity 4.8
- TUBB1 (tubulin beta 1 class VI): biochemical pActivity 4.8
- TUBB2A (tubulin beta 2A class IIa): biochemical pActivity 4.8
- TUBB2B (tubulin beta 2B class IIb): biochemical pActivity 4.8
- TUBB3 (tubulin beta 3 class III): biochemical pActivity 4.8
- TUBB4A (tubulin beta 4A class IVa): biochemical pActivity 4.8
- TUBB4B (tubulin beta 4B class IVb): biochemical pActivity 4.8
- TUBB6 (tubulin beta 6 class V): biochemical pActivity 4.8
- TUBB8 (tubulin beta 8 class VIII): biochemical pActivity 4.8

Compound: PD186868
